positive regulation of canonical NF-kappaB signal transduction
Xenopus laevis, Gene Ontology annotations

Any process that activates or increases the frequency, rate or extent of a canonical NF-kappaB signaling cascade.

Identifier: GO:0043123
Synonyms: activation of I-kappaB kinase/NF-kappaB cascade; positive regulation of I-kappaB kinase/NF-kappaB cascade; positive regulation of I-kappaB kinase/NF-kappaB signaling; up regulation of I-kappaB kinase/NF-kappaB cascade; up-regulation of I-kappaB kinase/NF-kappaB cascade; upregulation of I-kappaB kinase/NF-kappaB cascade
Parent terms: is a regulation of canonical NF-kappaB signal transduction; is a positive regulation of intracellular signal transduction
Regulates: positively regulates canonical NF-kappaB signal transduction
Aspect: biological process
Evidence codes: IEA electronic annotation; ISA sequence alignment; ISS sequence or structural similarity

Genes annotated directly (2):
- fkbp1a.L (FKBP prolyl isomerase 1A L homeolog): acts upstream of or within, ISA PMID:11341768
- tifa.S (TRAF-interacting protein with forkhead-associated domain S homeolog): acts upstream of or within, IEA; ISS

Genes annotated directly: acts upstream of or within, IEA (25):
ripk2.L, myd88.S, tnfrsf19.S, traf5.L, tnfrsf19.L, lurap1.L, lurap1.S, ripk2.S, map3k7.L, eda.L, trim32.L, myd88.L, traf2.L, mtdh.L, tlr3.L, ltbr.L, mtdh.S, edar.S, edar.L, tradd.L, tifa.L, eda.S, eda2r.L, map3k7.S, irak1bp1.S

Genes annotated directly: acts upstream of or within, ISS (7):
gapdh.S, terf2ip.L, rela.L, xiap.L, brd4.L, brd4.S, mul1.L
